# Acylphosphatases (ACYP)

Organism: Drosophila melanogaster
Source: FlyBase gene groups

Members (6):
Acyp, Acyp2, CG11052, CG14022, CG18371, CG34161

Identifier: FBgg0001601
Parent terms: subgroup of Acid anhydride hydrolases (AAH)
